Organism: Homo sapiens
Source: miEAA, NPInter mature

microRNAs (1):
- hsa-miR-106a-3p

microRNA set: AC107057.2
